# MP_DECREASED_MINERAL_LEVEL

Organism: Mus musculus
Source: MSigDB 2026.2.Mm, Mammalian Phenotype Ontology

reduction in the concentration of any inorganic substance that has importance in body functions

Members (458):
Kcnk1, Wee2, Enpp1, Slc47a1, Fam222a, Acy3, Dync1i2, Cyp27a1, Agpat1, 4931429L15Rik, Rreb1, Nfkb1, Hmox1, Exoc6, Cacna2d3, Fryl, Plekhh1, Rnf180, Rhbg, Myl12b, Man2a1, Cdh23, Ralgapb, C2cd2, Peak1,
Il2ra, U2af2, Stim1, Sms, Sik3, Slc25a28, Cand2, Ensa, Ttll3, Lrrc8c, Anxa1, Tex2, Alb, Adamts16, Zfand3, Mfsd2b, Bzw2, Gpcpd1, Etv6, Cdkl2, Tmem263, Ctso, Gast, Raver2, Pcmt1,
Chn1, Slc29a3, Kctd5, Scnn1g, Prss2, Tfap2b, Vangl2, Pitx3, Rras, Sptssb, Dmp1, Fcer1g, Brpf3, Scnn1b, Fgf23, Kel, Nr3c2, Abcg5, Mtif3, Eif4e3, Ccdc78, Art1, Tnfsf11, Atp6v0a4, Ascc3,
Hibadh, Farsa, Pitpnm1, Gulo, Rasa1, Rfc5, Tcirg1, Pak6, Clock, Trf, Zscan10, Nedd1, Ftsj1, Ndfip2, Frey1, Gar1, Tnfrsf1a, Grid1, Papola, Asb5, Pygm, Gpr4, Slc25a47, Ccdc57, Mynn,
Lcn2, Vdr, Bcl7c, Dytn, Dpp9, Selenbp1, Tet1, Wbp1l, Calcoco1, Nos3, Rgl3, Adam29, Dnajc2, Atp6v1b1, Rapgef4, Reps2, Dbn1, Macroh2a2, Rogdi, Sun5, Pla2g4e, Rnf166, Pcsk5, Jup, Slc26a3,
Cps1, Trmt2a, Atp2b1, Pik3cg, Chd3, Znhit6, Itgb3, Cd200, Akap7, Lrrfip1, Fbxo7, Kics2, Optn, Cyp11b1, Aurkaip1, Atp7b, Lonp1, Slc11a2, Gna11, Gnas, Nek11, 3425401B19Rik, Cldn4, Ltbp1, Cyp2ab1,
Tmem100, Rps6kl1, Slc5a2, Adad1, Hamp, Hspb1, Wdr38, Krt7, Adgrl3, Ppp3ca, Sidt2, P3h3, Bola2, Deup1, Ndufa1, Cpap, Rpap3, Slc34a2, Slc46a3, Hip1, Rbmx, Mzb1, Slc34a1, Frmd4a, Aoc1,
Trim56, Cyp19a1, Nsrp1, Prpf6, Specc1l, Slc20a2, Col17a1, Tomt, Tctn3, Themis2, Hfe, Atp4a, Il4i1, Kank1, Tmem254, Exph5, Olig1, Casr, Rad1, Jmjd8, Med11, Arhgap22, Pkp4, Ash2l, S100a16,
Bsnd, Lypd6b, Hsd11b2, Scgb1a1, Il13ra2, Pbld1, Tspan7, Clcnkb, Septin3, Orai1, Snx10, Kctd9, Actl6a, Fgf13, Gimap6, Steap3, Ndufa8, Snx5, Ldlrad1, Plvap, Nub1, Pold4, Atp12a, Aldh16a1, Pld4,
Col16a1, Trap1, Arl5c, Trak1, Fto, Celf4, Cblif, Eps8l2, Abca17, Kin, Abhd8, Itpr1, Peds1, Cpeb4, Gng12, Jak1, Mab21l2, Erfe, Wdr36, Neurl2, Dpf3, Cc2d1b, Car2, Fads3, Cenpo,
Txnip, Hycc1, Abcb4, Rhcg, Fam217b, Tfr2, Tcea2, Ubp1, Srek1, Lmnb1, Rwdd2a, Dpp8, Arhgap23, Bms1, Zfp961, Ptgs2, Fbxo11, Il6st, Mstn, Gnao1, Timm17b, Zzef1, Nsl1, Nup62cl, Lrrc78,
Rpia, Csf1, Sag, Eid2b, Cp, Adipor1, Trib1, Akr1b1, Tarbp1, Rgp1, Trpv5, Polr2h, Cdh18, Slc38a10, Tgfb1, Zfp69, Tnip1, Tmem68, Cfb, Fsd2, Micos13, Acbd5, Vkorc1l1, Boc, Tldc2,
Traf6, Hnrnpab, Spta1, Ftl1, Abca7, Aadacl4, Pycr2, Gpr63, Pth, Tfrc, Kcne2, Trim9, Dnah1, Hjv, Zfyve26, Cnih2, Fam120c, Bloc1s4, Cyp2r1, AU021092, Parvb, Fkbp9, Prkab1, Dusp4, Sec31b,
Fgb, Clk1, Skor1, Zwilch, Slc4a11, Tubal3, Mybph, Klf12, Parp2, Plet1, Mr1, Mmaa, Lypla1, Tmprss6, Gstcd, Kcnj10, Rab19, Slc31a1, Slc46a1, Gpr146, Cyp17a1, Unc80, Syt7, Lrba, Prom2,
Gper1, Cyrib, Il10, Slc25a21, Necap2, Atp7a, Pmepa1, Drg2, Cybc1, Nherf1, Atp6v1h, Fam43a, Gnb1l, Mrps25, Tial1, Cyp7a1, Phex, Surf4, Adgrb3, Slc35f5, Ipo11, Neil2, Nlrp2, Tex261, Wnk4,
Ndrg3, Abcc5, Evc, Cyp27b1, Umod, Slc4a4, Jak2, Rin3, Rint1, Hlcs, Rap2b, Slc26a1, Mgat2, Slc40a1, Akap9, Trpm6, Cyb561, Fam20c, Mpig6b, Smoc1, Plcz1, Srpx2, Fbxo10, Tigit, Wdr73,
Cracdl, Shank3, Stxbp4, Vegfb, Hnf4a, Chaf1b, Aftph, Ltf, Insyn2b, Slc2a12, Jakmip2, Ermp1, Ogfod1, Myo6, Mocs2, Fbxl5, Slc12a3, Oaz2, Minar2, Svep1, Grin2d, Ireb2, Stk39, Tmco6, Kmt2d,
Cyp11b2, Ank1, Elk4, Scube3, Pdgfd, Gcm2, Ctsa, Mmp13, Baiap2, Cybrd1, Pdgfrl, Slc13a1, Wwox, Sema3e, Scoc, Rhot2, Cldn17, Tgif2, Cyb561d2, Neurod2, Gopc, Chd7, Mmp15, Men1, Kcne1,
Epb41, Six1, Ywhab, Ppp2r2b, Bhlhe40, Rida, Abcg8, Cd55

Exact source: MP:0014536
